Gene set: GOBP_MITOCHONDRIAL_RNA_CATABOLIC_PROCESS
Species: Homo sapiens
Database: MSigDB 2026.2.Hs, GO biological process
Description: mitochondrial RNA catabolic process
Exact source: GO:0000957

Members (9):
- C1QBP (complement C1q binding protein)
- SUPV3L1 (Suv3 like RNA helicase)
- PDE12 (phosphodiesterase 12)
- LRPPRC (leucine rich pentatricopeptide repeat containing)
- SLIRP (SRA stem-loop interacting RNA binding protein)
- NSUN4 (NOP2/Sun RNA methyltransferase 4)
- REXO2 (RNA exonuclease 2)
- GRSF1 (G-rich RNA sequence binding factor 1)
- PNPT1 (polyribonucleotide nucleotidyltransferase 1)
